dextro-looped transposition of the great arteries
Xenopus laevis, Alliance of Genome Resources disease annotations

A congenital heart disease characterized by complete inversion of the great vessels where the aorta incorrectly arises from the right ventricle and the pulmonary artery incorrectly arises from the left ventricle.

Identifier: DOID:0060770
Synonyms: congenitally uncorrected transposition of the great arteries; congenitally uncorrected transposition of the great vessels; dextro-looped transposition of the great arteries 1; D-TGA; DTGA1; great arteries transposition
Parent terms: is a congenital heart disease
Child terms with annotated genes: multiple types of congenital heart defects 6 (1); double outlet right ventricle (2)
Evidence codes: IEA electronic annotation

Associated genes (5):
- med13l.L (mediator complex subunit 13-like L homeolog): implicated via orthology, IEA based on MED13L (Hsa)
- med13l.S (mediator complex subunit 13-like S homeolog): implicated via orthology, IEA based on MED13L (Hsa)
- mthfr.L (methylenetetrahydrofolate reductase (NAD(P)H) L homeolog): implicated via orthology, IEA based on MTHFR (Hsa)
- mthfr.S (methylenetetrahydrofolate reductase (NAD(P)H) S homeolog): implicated via orthology, IEA based on MTHFR (Hsa)
- slc19a1.L (solute carrier family 19 (folate transporter), member 1 L homeolog): implicated via orthology, IEA based on SLC19A1 (Hsa)

Further genes annotated to more specific terms (3):
gdf1.S, isl1.S, isl1.L
